ASP015K
Homo sapiens, Probes & Drugs

Targets (4):
- JAK3 (Janus kinase 3): inhibitor
- JAK1 (Janus kinase 1): inhibitor
- TYK2 (tyrosine kinase 2): inhibitor
- JAK2 (Janus kinase 2): inhibitor
